natural killer cell proliferation
Bos taurus, Gene Ontology annotations

The expansion of a natural killer cell population by cell division.

Identifier: GO:0001787
Synonyms: NK cell proliferation
Parent terms: is a natural killer cell activation; is a lymphocyte proliferation
Aspect: biological process
Evidence codes: IEA electronic annotation; ISS sequence or structural similarity

Genes annotated directly (2):
- ELF4 (E74 like ETS transcription factor 4): involved in, IEA
- EMP2 (epithelial membrane protein 2): involved in, ISS
